Set: Leukemia B-cell chronic
Species: Homo sapiens
Database: Enrichr library Rare Diseases GeneRIF ARCHS4 Predictions
Set type: genes associated with a disease
Resource: https://www.ncbi.nlm.nih.gov/gene/about-generif

Genes (200):
ABCA7, AC013264.1, ADAM8, ADCY7, ADGRE2, ADGRE5, ADORA2A, AKNA, ALOX5, AOAH, AP5B1, APBB1IP, APOBR, ARAP1, ARHGAP25, ARHGAP27, ARHGAP30, ARHGAP4, ARHGAP45, ARHGAP9, ARHGEF1, ARRB2, BCL3, BTN3A1, C5AR1,
CARD11, CCDC88B, CD37, CD4, CD48, CD53, CDC42SE1, CORO1A, CORO7, CSF2RB, CSK, CTSS, CYTH1, CYTH4, DENND1C, DOCK2, DOCK8, DOK3, DPEP2, EFHD2, EHBP1L1, EHD1, ELF4, ELL, ETS1,
EVI2B, FGD2, FGD3, FGR, FMNL1, FNBP1, GBP2, GMIP, GNAI2, GPR132, GPSM3, GRK2, GRK6, HCK, HCLS1, HELZ2, HLA-A, HLA-B, HLA-C, HLA-DRB1, HLA-E, IKZF1, IL10RA, IL16, IL17RA,
IL4R, IL6R, IRF1, IRF5, IRF9, ITGAX, JAK3, KIAA0040, KLF13, LAPTM5, LCP1, LCP2, LGALS9, LILRB1, LILRB2, LILRB3, LITAF, LRCH4, LSP1, LYN, MAN2B1, MAP4K1, MOB3A, MPEG1, MX2,
MYO1F, MYO1G, MYO9B, NADK, NBEAL2, NCF1, NCF1B, NCF1C, NCF2, NCKAP1L, NFAM1, NFKB1, NFKB2, NFKBIE, NLRC5, NOD2, OAS2, OSCAR, PARP10, PARP14, PARVG, PIK3AP1, PIK3CD, PIK3R5, PILRA,
PLCB2, PLEKHO1, PLEKHO2, PPM1M, PPP1R18, PRKCD, PSD4, PSTPIP1, PTAFR, PTK2B, PTPN6, PTPRC, RAC2, RAPGEF1, RASAL3, RASGRP2, RASSF5, RCSD1, RELB, RELT, RHOG, RIN3, RIPOR2, RNF149, RNF19B,
RPS6KA1, RUNX3, SASH3, SBNO2, SELPLG, SH3BP1, SIGLEC9, SIPA1, SLC12A6, SLC15A3, SMAP2, SP110, SP140, SPI1, SSH2, STAT5A, STAT5B, STAT6, STK10, STK4, STX11, STXBP2, SUN2, TAGAP, TAP1,
TCIRG1, TEP1, TFEB, TGFB1, THEMIS2, TLR2, TLR8, TMC6, TMC8, TNFAIP2, TNFAIP8, TNFRSF14, TNFRSF1B, TNIP1, TRAF1, TRIM22, TRIM25, TYK2, UNC93B1, VASP, VAV1, VSIR, WAS, WIPF1, ZC3H12A
